Organism: Homo sapiens
Source: DGIdb

Targets (10):
- ATAD5 (ATPase family AAA domain containing 5): DTC
- CYP3A4 (cytochrome P450 family 3 subfamily A member 4): DTC
- EHMT2 (euchromatic histone lysine methyltransferase 2): DTC
- KCNH2 (potassium voltage-gated channel subfamily H member 2): DTC
- MAPK1 (mitogen-activated protein kinase 1): DTC
- MAPT (microtubule associated protein tau): DTC
- MPHOSPH8 (M-phase phosphoprotein 8): DTC
- NFKB1 (nuclear factor kappa B subunit 1): DTC
- NPSR1 (neuropeptide S receptor 1): DTC
- RGS4 (regulator of G protein signaling 4): DTC

Compound: DAPH
